PMC7803748 F1
Homo sapiens, Enrichr library PFOCR Pathways 2023

Study: PMC7803748
Set type: genes read from a pathway figure of a published paper
Resource: https://pfocr.wikipathways.org/

Genes (16):
BNIP3, IGF1, IRS1, MTOR, PDK1, PSMA1, PSMC4, PSMD11, PSME4, RHEB, RICTOR, TSC1, TSC2, UBE4B, ULK1, USP14
